# H4

Organism: Homo sapiens
Source: Enrichr library DepMap WG CRISPR Screens Broad CellLines 2019
Set type: genes whose CRISPR knockout reduces the fitness of a cancer cell line
Resource: https://depmap.org/

Genes (342):
DPM3, DNAJA2, KIR2DL1, REST, SMARCC1, VPS72, ALG5, SLX1A, CCNL2, SLIRP, RBM12B, EHMT1, GLRX3, PPP1CC, TRIM49C, PRDX1, TYMS, ARF1, ZNF24, COL9A3, RBM34, RANBP1, MSL1, TRMT61A, CBFB,
EID2, EAF1, CD82, UBE2J2, KRTAP10-9, PRKAR1B, RMI2, HNRNPA1L2, SLC35E2A, JUN, LMTK1, KNTC1, UBA6, TUBD1, ZFP36L1, MOGS, KLHDC8A, ACD, OR7G1, HSBP1, MAP1LC3B, DNAH5, NSMCE4A, TRAF7, RBPJ,
CYP2W1, ATXN7L3, POTEI, MED31, MDM4, DERL2, RSPH10B2, JAK1, ELOVL1, DNAJB6, FOXF1, ZNF506, PLPPR5, MCRS1, TIAL1, H3C8, KRAS, MIDEAS, SDHAF1, PTOV1, TREML2, TIPRL, USP1, ZNF133, SET,
HEXIM1, RPP25L, GNG13, DERL1, PFDN4, HNRNPA2B1, ERCC6L2, SAMD4B, NGDN, ECT2L, SAMD4A, ZZZ3, AGRN, UCN, MDC1, SLC25A28, CEACAM6, STT3B, OR1E2, RPE65, CCDC78, ALG12, CAMLG, PPME1, PIGT,
EXT1, CEP55, DCAF4, PSME2, SPTSSA, CACNB1, H1-8, UBE2C, POLE4, DIDO1, ADNP, MICALL2, MMACHC, POLQ, CYB5B, PIGH, PSMD9, DNAJA1, EP300, TNS3, STN1, TRNP1, MATK, NUFIP1, QKI,
RSU1, WDR83, BOLA2, NSFL1C, VPS45, TEAD3, TM7SF2, DPH1, ELP4, TENT4B, SP2, ACTL7A, DTX2, ZFP57, NUP58, RAB18, MT2A, KDSR, SETD5, EMC6, CENPP, STK35, TXNDC17, MGAT1, HEATR3,
TFAP4, HS2ST1, MIB2, ANKS6, STAG1, TBC1D16, RBFOX2, CIP2A, SLC3A2, TP53I3, ITGB5, DCAF6, TNFRSF12A, BRD2, NLRP13, LSM10, HCRTR1, TVP23C, NAGLU, HSPA8, C3orf38, C19orf25, DET1, ODR4, DLX3,
USP19, CERCAM, FBN3, CYFIP1, MON2, H2BC18, ALDH7A1, BBLN, UCHL5, ACTR3, CDH5, TAF1A, SMARCA4, IGF2BP2, MBD3L2, PUS3, CTAGE9, PPP2R2A, ZBTB12, CREBBP, BIRC6, CREB3, GSK3B, DGKE, CAPNS1,
LIMS1, PARN, MAP3K11, BAZ1B, CSDE1, DSCC1, TAF4, VCL, BRAT1, ITGAV, CPD, WDR89, GAA, SRSF5, DNM1, BRD1, NCOA4, RAD54L, OST4, PA2G4, UBE3D, H2AC12, ETAA1, NPIPB5, CTBP2,
EIF3J, TBP, KRTAP10-11, KMT2B, ZEB1, C8orf33, SGCA, ANKRD11, PDCD6IP, OGFOD1, DPH2, MPHOSPH6, NEMF, ZNRF3, KPNA6, DGCR8, GDF11, PSAT1, ADAT3, CTDNEP1, SOS1, PALB2, KRT17, ZCWPW2, IRS2,
MCM10, ACOT4, RNF123, NT5C3A, MMP17, LOXL3, CCDC12, KLHL40, ALKBH5, STXBP1, MPDU1, SKAP1, RAP2A, HNRNPCL1, TMED9, SLC33A1, RPUSD3, ST13, WBP4, SLBP, ZNF174, SPNS1, DPP9, UBE2S, USP30,
MSH2, OR10H1, COIL, PEF1, SRD5A3, WDR86, POLE3, EXT2, DROSHA, COX19, ARID4B, SNRPB2, RNF31, EMC2, LUC7L2, GTF3C3, LARP1, VCPIP1, BICD2, LIFR, PPP2R5E, INTS12, CHTF18, HES5, PRLHR,
ALG6, TMEM64, POLR1G, KLF7, SAP130, PDZK1IP1, ILK, FEM1A, AAK1, DDN, MEX3A, CLCC1, CCDC144A, ITGA9, SLC25A24, COP1, HELZ2, XRCC1, SUDS3, FOXK1, PDCL, SBK2, BRD8, ALG8, CSH2,
ZNF579, BAG2, MXRA7, CYB5R4, MDM2, CTXN1, DPF2, CHAMP1, PAPSS1, CYTH3, DHX38, TRMT6, WDR48, FAAP20, LCMT1, SLX9, SLC1A5
